Organism: Macaca mulatta
Source: Gene Ontology annotations
Aspect: molecular function
Evidence codes: IBA biological aspect of ancestor; IEA electronic annotation

Genes annotated directly (2):
- GPHN (gephyrin): enables, IEA
- MTARC1 (mitochondrial amidoxime reducing component 1): enables, IEA; IBA

GO term: nitrate reductase activity
Catalysis of the reaction: nitrite + acceptor = nitrate + reduced acceptor.
Identifier: GO:0008940
Parent terms: is a oxidoreductase activity, acting on other nitrogenous compounds as donors
